# cellular response to external stimulus

Organism: Homo sapiens
Source: Harmonizome dataset GO Biological Process Annotations 2015
Set type: biological process

Any process that results in a change in state or activity of a cell (in terms of movement, secretion, enzyme production, gene expression, etc.) as a result of an external stimulus. (Gene Ontology, GO_0071496)

Genes (213):
ACBD5, ADORA2B, AGT, AIF1, AKR1C3, AKT1, ALB, ANKRD1, AOC1, AQP1, AQP2, ASGR1, ASNS, ATF4, ATG12, ATG14, ATG2A, ATG2B, ATG4A, ATG4B, ATG4C, ATG4D, ATG5, ATG7, ATP1A1,
ATP1A2, AVPR1A, AXL, BAD, BAG3, BAK1, BCL10, BCL2, BECN1, BGLAP, BHLHA15, BMP6, BMPR2, BNIP3, CADPS2, CARTPT, CASP1, CASP2, CASP5, CASP8, CASP8AP2, CD40, CDKN1A, CDKN2B, CHEK1,
CLN3, CNN2, COL1A1, COMT, CPEB4, CRADD, CTNNB1, CTSV, CYBA, DAP, DNAJC15, DSC2, DSPP, EDNRA, EGFR, EGR1, EIF2AK3, EIF2AK4, ELAPOR1, ENG, FADD, FADS1, FAS, FBXO22, FNIP1,
FOS, FOSL1, FOXA3, FOXO1, GABARAPL2, GADD45A, GAS2L1, GAS6, GCK, GJA1, GLRX2, GLUL, GSDMD, GSK3B, HABP4, HDAC6, HFE, HIGD1A, HMOX1, HSPA5, ICAM1, IFI16, IGF2, IL13, IL15,
IL1B, ILRUN, INHBB, IRF1, ITGA6, ITGB1, JUN, KCNJ2, KCNK4, KLF10, LCN2, LDHA, LEP, LTBR, LYN, MAP1LC3A, MAP1LC3B, MAP1LC3B2, MAP1LC3C, MAP2K4, MAP3K1, MAP3K14, MAP3K2, MAPK3, MAPK8,
MAX, MDM2, MTOR, MYBBP1A, MYD88, MYH13, MYOD1, NBR1, NFKB1, NPPA, NR4A2, NUAK1, NUAK2, NUDT1, OPTN, P2RX7, PAX2, PCSK9, PDE2A, PDK2, PDK4, PICK1, PIK3C3, PIK3R4, PMAIP1,
PPARG, PRKAA1, PRKAA2, PTGER4, PTGS2, RALB, RNASE4, RPTOR, RRAGA, RRAGB, RRAGC, RRAGD, RRP8, SCX, SFRP1, SFRP2, SFTPC, SIPA1, SIRT1, SIRT2, SKP2, SLC1A2, SLC2A1, SLC39A4, SLC39A5,
SLC9A1, SOX9, SPHK1, SQSTM1, SREBF1, TBL2, TCF7L2, TLE5, TLR3, TLR4, TLR5, TLR7, TLR8, TNC, TNFRSF10A, TNFRSF10B, TNFRSF1A, TNFRSF8, TNFSF14, TNRC6A, TP53, TXN2, UCN2, UCN3, UCP2,
ULK1, UPP1, USP33, WDFY3, WDR45, WDR45B, WIPI1, WIPI2, WNT2B, WNT4, WNT9B, WRN, XBP1

Link: http://amigo.geneontology.org/amigo/term/GO:0071496
